# PD148416

Organism: Homo sapiens
Source: Probes & Drugs

Targets (23):
- ALDH1A1 (aldehyde dehydrogenase 1 family member A1): biochemical pActivity 4.4
- APEX1 (apurinic/apyrimidinic endodeoxyribonuclease 1): biochemical pActivity 4.85
- ATM (ATM serine/threonine kinase): biochemical pActivity 4.65
- FBXO3 (F-box protein 3): biochemical pActivity 5.7
- FTL (ferritin light chain): biochemical pActivity 4.45
- GLF: biochemical pActivity 5.92
- HIF1A (hypoxia inducible factor 1 subunit alpha): biochemical pActivity 5.5
- IMPA1 (inositol monophosphatase 1): biochemical pActivity 4.7
- KEAP1 (kelch like ECH associated protein 1): biochemical pActivity 5.9
- KMT2A (lysine methyltransferase 2A): biochemical pActivity 5.4
- LMNA (lamin A/C): biochemical pActivity 4.9
- MAPT (microtubule associated protein tau): biochemical pActivity 5.35
- MEN1 (menin 1): biochemical pActivity 4.88
- NFE2L2 (NFE2 like bZIP transcription factor 2): biochemical pActivity 5.9
- NPSR1 (neuropeptide S receptor 1): biochemical pActivity 5.0
- POLB (DNA polymerase beta): biochemical pActivity 5.5
- POS-1: biochemical pActivity 6.76
- RECQL (RecQ like helicase): biochemical pActivity 4.7
- RORC (RAR related orphan receptor C): biochemical pActivity 4.45
- TDP1 (tyrosyl-DNA phosphodiesterase 1): biochemical pActivity 4.1
- TGR: biochemical pActivity 4.95
- THRB (thyroid hormone receptor beta): biochemical pActivity 4.4
- USP2 (ubiquitin specific peptidase 2): biochemical pActivity 4.95
